Organism: Homo sapiens
Source: Gene Ontology annotations
Aspect: molecular function
Evidence codes: IBA biological aspect of ancestor; IEA electronic annotation; ISS sequence or structural similarity; TAS traceable author statement

Genes annotated directly (5):
- BCKDHA (branched chain keto acid dehydrogenase E1 subunit alpha): enables, TAS PMID:11839747
- ECHDC1 (ethylmalonyl-CoA decarboxylase 1): enables, ISS; IBA; IEA
- GADL1 (GAD like acidic amino acid decarboxylase 1): enables, IEA; IBA
- OGDH (oxoglutarate dehydrogenase): enables, ISS (has input coenzyme A(4-); has input L-4-hydroxy-2-oxoglutarate(2-); has output carbon dioxide; has output (3S)-3-carboxy-3-hydroxypropanoyl-CoA(5-))
- URAD (ureidoimidazoline (2-oxo-4-hydroxy-4-carboxy-5-) decarboxylase): enables, ISS

Genes annotated directly: enables, IEA (7):
ACMSD, COQ4, DDC, GAD1, GAD2, HDC, MVD

Further genes annotated to more specific terms (23):
- ACOD1 (aconitate decarboxylase 1)
- AMD1 (adenosylmethionine decarboxylase 1)
- AZIN1 (antizyme inhibitor 1)
- AZIN2 (antizyme inhibitor 2)
- BKGD (beta-keto-L-gulonate decarboxylase)
- CSAD (cysteine sulfinic acid decarboxylase)
- DDT (D-dopachrome tautomerase)
- FAHD1 (FAH domain containing oxaloacetate decarboxylase 1)
- GGCX (gamma-glutamyl carboxylase)
- GOT1 (glutamic-oxaloacetic transaminase 1)
- ME1 (malic enzyme 1)
- ME2 (malic enzyme 2)
- ME3 (malic enzyme 3)
- MLYCD (malonyl-CoA decarboxylase)
- ODC1 (ornithine decarboxylase 1)
- PAICS (phosphoribosylaminoimidazole carboxylase and phosphoribosylaminoimidazolesuccinocarboxamide synthase)
- PCK1 (phosphoenolpyruvate carboxykinase 1)
- PCK2 (phosphoenolpyruvate carboxykinase 2, mitochondrial)
- PISD (phosphatidylserine decarboxylase)
- PPCDC (phosphopantothenoylcysteine decarboxylase)
- UMPS (uridine monophosphate synthetase)
- UROD (uroporphyrinogen decarboxylase)
- UXS1 (UDP-glucuronate decarboxylase 1)

GO term: carboxy-lyase activity
Catalysis of the nonhydrolytic addition or removal of a carboxyl group to or from a compound.
Identifier: GO:0016831
Synonyms: decarboxylase activity
Parent terms: is a carbon-carbon lyase activity
Child terms with annotated genes: aminocarboxymuconate-semialdehyde decarboxylase activity (1); adenosylmethionine decarboxylase activity (1); aromatic-L-amino-acid decarboxylase activity (1); aspartate 1-decarboxylase activity (2); diphosphomevalonate decarboxylase activity (1); glutamate decarboxylase activity (2); histidine decarboxylase activity (1); methyl/ethyl malonyl-CoA decarboxylase activity (1); ornithine decarboxylase activity (2); orotidine-5'-phosphate decarboxylase activity (1); phosphatidylserine decarboxylase activity (2); phosphoenolpyruvate carboxykinase activity (2); phosphopantothenoylcysteine decarboxylase activity (1); phosphoribosylaminoimidazole carboxylase activity (1); sulfinoalanine decarboxylase activity (2); uroporphyrinogen decarboxylase activity (1); gamma-glutamyl carboxylase activity (1); arginine decarboxylase activity (1); oxaloacetate decarboxylase activity (4); D-dopachrome decarboxylase activity (1); aconitate decarboxylase activity (1); dehydro-L-gulonate decarboxylase activity (1); UDP-glucuronate decarboxylase activity (1); malonyl-CoA decarboxylase activity (1); 4-hydroxy-3-methoxy-5-polyprenylbenzoate decarboxylase activity (1)
